Set: Hypophosphatemia
Species: Homo sapiens
Database: Harmonizome dataset CTD Gene-Disease Associations
Link: http://ctdbase.org/detail.go?type=disease&acc=MESH:D017674
Set type: disease
Association: gene-disease associations by manual literature curation
Measurement: association by literature curation

Genes (79):
SLC34A1, NR1I2, CASP3, EIF4EBP1, DPYD, ABCC2, RB1, VIM, BCL2, RPS6, STAT3, PTGS2, ACTA2, VEGFA, BCL2L1, AKT1, CDKN1A, TPMT, CYP3A4, ABCB1, TNF, B2M, NOX4, XIAP, G6PC1,
PTPRD, CDK6, CCNA2, TSC2, IRS1, FN1, AXL, COL6A3, NFKB1, IFNG, MGMT, LYPLAL1, DDIT4, BIRC5, CXCL12, ABL1, COL1A1, KIT, MTOR, CRKL, NMI, PCNA, CDKN2A, NFKBIA, IL6,
CCNG2, H2AX, BAD, ABCC3, SMAD2, LHFPL6, BAX, CDH2, DDIT3, MDM2, ITGB2, ABCG2, CCND1, FLT1, CDK4, MTHFD1L, TNFSF10, BCR, CTSL, HSPB1, TCF3, SLC22A6, EIF4B, TCF7L2, IGFBP5,
TWIST1, LGALS3, COL6A2, PDGFRB
